Organism: Macaca mulatta
Source: Gene Ontology annotations
Aspect: biological process
Evidence codes: IEA electronic annotation

Genes annotated directly (1):
- CRHR1 (corticotropin releasing hormone receptor 1): involved in, IEA

Further genes annotated to more specific terms (7):
- DEAF1 (DEAF1 transcription factor)
- GRIN2B (glutamate ionotropic receptor NMDA type subunit 2B)
- HTR1A (5-hydroxytryptamine receptor 1A)
- HTR2C (5-hydroxytryptamine receptor 2C)
- MAPK8IP2 (mitogen-activated protein kinase 8 interacting protein 2)
- MDK (midkine)
- TAAR4 (trace amine associated receptor 4)

GO term: fear response
The response of an organism to a perceived external threat.
Identifier: GO:0042596
Synonyms: physiological fear response
Parent terms: is a multicellular organismal response to stress
Child terms with annotated genes: behavioral fear response (7)
